# positive regulation of steroid biosynthetic process

Organism: Gallus gallus
Source: Gene Ontology annotations
Aspect: biological process
Evidence codes: IEA electronic annotation

Any process that increases the frequency, rate or extent of the chemical reactions and pathways resulting in the formation of steroids, compounds with a 1,2,cyclopentanoperhydrophenanthrene nucleus.

Genes annotated directly (1):
- FSHB (follicle stimulating hormone beta subunit): involved in, IEA

Further genes annotated to more specific terms (15):
ABCG1 ABCG4 BMP6 FGF1 GNAI1 INFG MAPK3 MBTPS2 MC2R NR1D1 PAQR3 SCAP SREBF1 SREBF2 STAR

Identifier: GO:0010893
Parent terms: is a positive regulation of steroid metabolic process; is a positive regulation of lipid biosynthetic process; is a regulation of steroid biosynthetic process
Regulates: positively regulates steroid biosynthetic process
Child terms with annotated genes: positive regulation of vitamin D biosynthetic process (1); positive regulation of bile acid biosynthetic process (2); positive regulation of steroid hormone biosynthetic process (2); positive regulation of sterol biosynthetic process (10)
